cataract 21 multiple types
Rattus norvegicus, Alliance of Genome Resources disease annotations

A cataract that has material basis in heterozygous mutation in the MAF gene on chromosome 16q23.

Identifier: DOID:0110256
Synonyms: cataract 21 multiple types, with or without microcornea; CCA4; congenital cataract, cerulean type, 4; CTRCT21; pulverulent cataract, juvenile-onset
Parent terms: is a autosomal dominant disease; is a cataract
Evidence codes: IEA electronic annotation

Associated genes (1):
- Maf (MAF bZIP transcription factor): implicated via orthology, IEA based on MAF (Hsa), Maf (Mmu)
